Asobara tabida: curated Gene Ontology annotations
Source: UniProt-GOA
Evidence codes: EXP inferred from experiment

extracellular region (cellular component, GO:0005576)
- P83451 (N(4)-(beta-N-acetylglucosaminyl)-L-asparaginase): located in, EXP PMID:15110870
